# abnormal external genitalia

Organism: Homo sapiens
Source: Harmonizome dataset GWASdb SNP-Phenotype Associations
Set type: phenotype
Association: gene-phenotype associations by manual GWAS curation
Measurement: genetic association by data aggregation from genome-wide association and other genetic association studies

Genes (694):
HLA-DRA, KITLG, IL23R, LPP, STAT4, TSBP1, DMRT1, ATG16L1, NOTCH4, TNXB, BLTP1, ITGAM, BAK1, CLPTM1L, OTUD3, DGKK, ATXN2, ERBB3, HLA-DPA1, BAG6, ATF7IP, TAP2, MCCD1, CARINH, TERT,
HLA-F-AS1, SP140, EHMT2, CLEC16A, HLA-DMB, C2, NAA25, CD58, NKX2-3, GLIS3, ETS1, CTSH, HLA-DQA2, HLA-DQB2, HLA-DRB4, IL13, EVI5, TAGAP, ZGPAT, CFB, MAD1L1, TRAF1, TNFRSF1A, IRF4, TNFSF14,
AHI1, TNPO3, LACC1, BTNL2, IL7R, PUS10, TNIP1, HLA-DQA1, TNFAIP3, GSDMB, HPGDS, CEP43, MST1, MMEL1, LINC00336, ITPR3, BACH2, RFWD3, SOX5, ANKRD55, CD86, SIRPG, IL2RA, HLA-DMA, CCR6,
CD69, IFIH1, PRKD2, CYP24A1, CLSTN2, PHACTR2, METTL1, CDSN, PSORS1C1, POU5F1, CSMD1, CTLA4, CBLB, CENPE, STAT3, PTPN2, TNFSF15, TCF19, SLC30A7, RELN, KIF1B, ELMO1, ERBB4, TRAPPC9, BANK1,
SLC24A3, RNF5, BRD2, NCOA5, SMAD3, SPRED2, PPT2, CDKAL1, ZMIZ1, MCM3AP, STAT2, LOC100506459, ITLN1, JAZF1, PARD3B, RBFOX1, GRM7, AGAP2, INAVA, HORMAD2, ATXN2L, SBNO2, DHX16, ICOSLG, AGER,
CD247, TIMMDC1, MALT1, CADM2, ARHGEF3, AGBL1, IGF2, CD6, PPM1E, PHRF1, ACOXL, DKKL1, MAPK1, ZNF767P, SKAP2, ICOS, RNASEL, HLA-DPB1, COL25A1, PXK, TGFBR3, PLEK, PVT1, ARHGAP31, CD40,
MERTK, SPATA2, CLECL1, MPV17L2, CD226, C6orf15, ADAD1, UCK2, PITX1, UBASH3A, CIMAP1B, BATF, SLC15A2, CTNNA3, MLANA, LOC100506047, ZFP90, SLC25A44, SLC44A4, IL17REL, MACIR, FAM107A, ITGA4, FSHR, PRDM14,
HLA-F, RPS6KB1, KCNMA1, MANBA, ZBTB46, PRRC2A, HSPA1L, WHR1, MGAT5, EPS15L1, SKIC2, HCG22, PRKRA, HACE1, SPEF2, LOC100294145, NELFE, SAE1, TTC7A, TEX14, NBAS, IRF8, AK5, SUMF1, PTGFRN,
MSH5, TMEM39A, MPHOSPH9, SNHG28, MYNN, PDE3A, PCDH11X, SYK, IFNLR1, VAV2, ZNF433, ARHGEF10, PVR, KIF21B, GRB10, GPC5, TRIM31, KANK1, ADD2, EYS, AKAP9, MUCL3, LEKR1, LRP1B, ASAP1,
PDZRN4, LINC01551, CACNA2D3, NDFIP1, DNAJB11, CDK14, RAPGEF5, FCRL3, RPL5, RREB1, PCDH9, NRXN1, FARP2, MOG, EGFL6, NLRP11, CHST12, TRIM2, AOPEP, C1GALT1, RMDN2, PLCL2, ALPK2, CARMIL1, RARS1,
CALCR, TIAM1, TOGARAM2, PCSK5, CELA2A, MALRD1, GLI2, TLL1, LIPG, SLC51A, AXDND1, YWHAG, MET, CNNM3, F13B, LILRB4, OPCML, TG, ARHGAP35, CLPB, KPNB1, IL12A, LOC100506023, NCKAP5, GPR75-ASB3,
DTNB, ZFAND4, POPDC3, CNTNAP2, SAMD12, VTI1A, POU2F3, FHIT, PDE1A, SMAD6, DDX39B, AKAP13, IMMP2L, HSDL1, ETV6, ZC3HAV1, APP, KLHL32, CPS1, PTPRJ, CDH18, PCDH7, DYSF, DIPK1A, HS6ST3,
TRIM10, HDAC9, SDCBP2, TRMT2A, NXN, TBC1D4, GALNT10, HSP90AA6P, CLDN14, RNF213, TNKS, PALS1, EFNA5, APBB1IP, MCTP2, CNDP2, FRMD5, LOC339975, SPINT1, METTL2A, SUPT3H, CHN2, GPR149, BSG, DERA,
DGKQ, EGFR, AIG1, MAP2, SPMIP2, DPPA2, RYR2, MDGA2, SHLD1, GALNT1, MAGI1, ARFGEF1, SLC26A3, PKIA, HEMK1, RBMS3, MCTP1, MAML3, CCHCR1, CYFIP1, NKAIN2, GATC, ALDH1A2, CADM1, PLK3,
EVA1A, HSD17B2, CD300A, RNF144B, DNAH6, CASZ1, ITPR1, ZNF423, GARIN2, NSD1, CASK, COL27A1, CDK8, SLIT3, NPHS2, UBASH3B, ABCC6, DENND1A, CHST11, CYP2C8, BMPR1B, ANKFN1, ZNF385D, ADAMTSL3, TPK1,
ERG, PXDNL, CHD9, NRXN3, LRRC4C, PSORS1C2, ANKRD26P3, GRIK1, NRG1, GALNT17, MAP4K4, CTNND2, STX8, E2F5, USH2A, MAGEB10, SUSD5, SLC6A3, TNP2, PRICKLE1, CDH13, NOL8, ST6GALNAC3, LOC388210, KIAA1671,
CACNA2D1, CPVL, CELSR1, USP45, MUC22, CAPSL, PAX2, PTCHD1-AS, DSE, P3H2, CPE, SLX9, TOGARAM1, PTPRD, GRIN2B, FGF12, KCNJ3, AOX2P, LHPP, ALPK3, NRG3, DEUP1, RPS6KA2, SDHAF3, LPA,
VIT, RHD, CLCN6, KSR2, ARHGEF12, KCNIP1, MUC21, SYN3, SECTM1, TMEM248, ZBTB7C, ZBTB20, CRACD, MYLK, SCFD2, ZNF652, CPNE4, CENPP, ZNF407, EIF2B3, AACS, KCNQ1, FMN2, DCLK1, MEMO1,
LINC00540, FRMD4A, ARMC8, RIN2, BABAM2, SPAG16, ADGRA3, TRIM26, EIF2S1, ASB3, TAFA5, PELI2, CCSER1, CAMTA1, APOM, CACNA1C, DNAAF4, CFAP43, NEGR1, A2ML1, EPHB2, DENND4B, PTPRS, PTPRK, PLXNA2,
PTCH2, LDB2, ESRRG, SEZ6L, COL13A1, FBLN1, C6orf89, ASS1, EIF3E, SRD5A3, TFEC, NGEF, CNTN6, ROBO2, TMEM87A, TSPAN15, OSBP2, BRD1, PTPRM, HDAC4, TNIK, NCF4, IL6, EPHA6, SFSWAP,
LOC158435, RPS6KA1, ARHGAP17, PPP3CA, ZFP69, NMRAL2P, MICAL3, SLC8A1, TBC1D22A, MTUS2, AP1S3, IL7, CLASP2, RAB3B, PRR16, GBA3, MACROD1, KIF13B, LIMCH1, MLPH, KIAA1217, DOP1A, HNRNPLL, RRP1B, OSBPL5,
RERG, GATAD2B, MIS18BP1, ZFPM2, ALK, ECM2, RGS7, SLC39A1, PLPP3, ARMC9, GFI1, LNX1, KDM4C, TSPAN16, IRAK2, GRIK4, ABCC11, LOC339862, UMODL1, SCHIP1, SORCS1, HS3ST4, AKNAD1, SERPINB11, PCDH15,
GARIN1B, GIMAP1-GIMAP5, DSCAML1, NOL10, NAV2, TENM4, CENPM, AGPAT1, PRKCB, CHODL, WDR72, PRKG1, RSPO2, NPAS3, DMPK, PLD5, C1QB, ANKS1B, WHRN, MRPL47, KCNB1, LUZP2, NTM, LOC728755, ASPA,
IQCJ, TMEM132D, ELOVL6, UBE2W, LAMA2, ASTN2, ATP6V1E1, SBF2, SMAD7, SUSD3, ST8SIA6, DOCK2, SEMA5A, SORBS2, CADPS2, FBXO32, USP8, TMEM183A, SPIDR, SCLT1, SEZ6, CDH4, GALNT13, DNM3, MYO3B,
LRRK1, ERN2, LINC00687, FAT4, RANBP1, UNC5B, RAD21, FAM111B, SCUBE1, TRMT9B, LRP5L, PDZRN3, ENTREP2, OSBPL1A, CFAP61, ERC2, ABCC5, TMEM165, ITGB2, FAM163A, CLOCK, PELP1, THADA, GALNTL6, CLIC5,
SAMD3, NXPH1, PTGER3, NUP160, IRAK3, ATXN1, SNAP25, SPTBN1, KIF16B, LYN, CCDC174, FRMD6, CTIF, ARHGAP15, SRGAP1, MACROD2, CD38, NKAIN3, SLIT1, CFAP299, SEMA3E, MAN2B2, DCAF4, SGK1, CSPP1,
SCN3A, PADI3, CNTN5, LINC00578, SLC9A9, SGCD, FGF6, MICOS10-NBL1, TOX, DAB1, KMO, LINC01621, SNCA, CTNNA2, ICAM3, PDZD2, CDH11, TTYH2, PDCL2, CHD2, IL12RB2, IKBIP, HAPLN1, APAF1, ABCA8,
ZFYVE1, SLC2A5, PAK5, TCF3, TAFA1, CPM, CACHD1, NBEA, RBFOX3, MXD1, HDGFL3, DIAPH1, BMP6, CYB5B, LOC440600, KLRB1, RGS5, DSCAM, STK39

Link: http://jjwanglab.org/gwasdb/gwasdb2/gwasdb2/go_trait/HP:0000811
